# Down syndrome

Organism: Mus musculus
Source: miEAA, MNDR precursor

microRNAs (51):
- mmu-mir-183
- mmu-mir-130a
- mmu-mir-23a
- mmu-let-7g
- mmu-mir-200c
- mmu-mir-301b
- mmu-mir-210
- mmu-mir-155
- mmu-mir-182
- mmu-mir-187
- mmu-mir-505
- mmu-mir-322
- mmu-mir-423
- mmu-mir-96
- mmu-mir-351
- mmu-mir-652
- mmu-mir-203
- mmu-mir-361
- mmu-mir-148a
- mmu-mir-196b
- mmu-mir-7b
- mmu-mir-369
- mmu-let-7d
- mmu-mir-10b
- mmu-mir-214
- mmu-mir-18a
- mmu-mir-541
- mmu-mir-136
- mmu-mir-345
- mmu-mir-500
- mmu-mir-135b
- mmu-mir-383
- mmu-mir-19a
- mmu-mir-181c
- mmu-mir-200b
- mmu-mir-130b
- mmu-mir-141
- mmu-mir-346
- mmu-mir-301a
- mmu-mir-33
- mmu-mir-223
- mmu-mir-30b
- mmu-mir-362
- mmu-mir-342
- mmu-mir-375
- mmu-mir-224
- mmu-mir-429
- mmu-mir-27b
- mmu-mir-200a
- mmu-mir-802
- mmu-let-7b
